microRNA set: regulation of mRNA splicing via spliceosome
Species: Mus musculus
Database: miEAA, miRPathDB GO Biological process mature

microRNAs (7):
mmu-miR-100-3p, mmu-miR-1a-3p, mmu-miR-206-3p, mmu-miR-203-3p, mmu-miR-222-3p, mmu-miR-186-5p, mmu-miR-7085-3p
